# CHEMBL410047

Organism: Homo sapiens
Source: DSigDB
Evidence: Therapeutic Target Database

Inhibitor (5):
SSTR5, SSTR1, SSTR4, SSTR3, SSTR2
